Organism: Homo sapiens
Source: miEAA, miRPathDB GO Biological process mature

microRNAs (2):
- hsa-miR-1-3p
- hsa-miR-185-5p

microRNA set: sequestering of calcium ion
